Organism: Drosophila melanogaster
Source: Gene Ontology annotations
Aspect: molecular function
Evidence codes: IBA biological aspect of ancestor; IEA electronic annotation; ISS sequence or structural similarity

Genes annotated directly (4):
- CG12170 (uncharacterized protein): enables, IEA; ISS; IBA
- FASN1 (Fatty acid synthase 1): enables, IEA
- FASN2 (Fatty acid synthase 2): enables, IEA
- FASN3 (Fatty acid synthase 3): enables, IEA

GO term: 3-oxoacyl-[acyl-carrier-protein] synthase activity
Catalysis of the reaction: acyl-[acyl-carrier protein] + malonyl-[acyl-carrier protein] = 3-oxoacyl-[acyl-carrier protein] + CO2 + [acyl-carrier protein].
Identifier: GO:0004315
Synonyms: 3-oxoacyl-[acyl-carrier protein] synthase activity; 3-oxoacyl-ACP synthase activity; ketoacyl-ACP synthase activity
Parent terms: is a acyltransferase activity, transferring groups other than amino-acyl groups
